Organism: Homo sapiens
Source: Rat Genome Database disease ontology annotations
Evidence codes: EXP inferred from experiment; IAGP association of genotype and phenotype

Genes annotated directly (11):
- ALDH1A2 (aldehyde dehydrogenase 1 family member A2): EXP from CTD PMID:16237707
- CAMTA1 (calmodulin binding transcription activator 1): IAGP from ClinVar PMID:25741868
- DLC1 (DLC1 Rho GTPase activating protein): IAGP from ClinVar PMID:25741868
- ITGB1 (integrin subunit beta 1): IAGP from ClinVar PMID:25741868
- MED13L (mediator complex subunit 13L): IAGP from ClinVar
- MTHFR (methylenetetrahydrofolate reductase): EXP from CTD PMID:16602021; IAGP from ClinVar PMID:25741868
- MYO15A (myosin XVA): IAGP from ClinVar
- PIK3R1 (phosphoinositide-3-kinase regulatory subunit 1): IAGP from ClinVar
- SLC2A1 (solute carrier family 2 member 1): IAGP PMID:21135204; IAGP PMID:23427181
- SOD1 (superoxide dismutase 1): EXP from CTD PMID:22972774
- SOD2 (superoxide dismutase 2): EXP from CTD PMID:22972774

Disease: myelomeningocele
A spina bifida characterized by protrusion of the spinal cord through an opening, covered by meningeal membranes.
Identifier: DOID:0060326
Synonyms: acquired meningomyelocele; acquired meningomyeloceles; Acquired Myelomeningocele; acquired myelomeningoceles; meningomyelocele; Meningomyeloceles
Parent terms: is a spina bifida; is a neural tube defect; is a spinal cord disease
